Set: Proteinase inhibitor I25, cystatin, conserved site
Species: Homo sapiens
Database: Harmonizome dataset InterPro Predicted Protein Domain Annotations
Link: https://www.ebi.ac.uk/interpro/entry/IPR018073
Set type: protein domain
Association: protein-protein domain associations by sequence similarity to domain signatures
Measurement: association by computational motif search

Genes (9):
CST5, CST1, KNG1, CST2, CSTB, CST3, CSTA, CST4, CST6
